# C1orf27

Organism: Homo sapiens
Source: miEAA, miRTarBase mature

microRNAs (16):
hsa-let-7b-5p, hsa-miR-1-3p, hsa-miR-145-5p, hsa-miR-216a-5p, hsa-miR-3180-5p, hsa-miR-4524a-3p, hsa-miR-4528, hsa-miR-4712-5p, hsa-miR-4735-5p, hsa-miR-4775, hsa-miR-5195-3p, hsa-miR-590-3p, hsa-miR-6758-3p, hsa-miR-6832-5p, hsa-miR-770-5p, hsa-miR-936
